# mmu-miR-127-3p

Organism: Mus musculus
Source: DIANA-TarBase v9

Targets supported by HITS-CLIP (2):
- Pbx2 (pre B cell leukemia homeobox 2)
- Mlec (malectin)

Targets supported by Other (1):
- Rtl1 (retrotransposon Gaglike 1)
